Disease: 3-methylglutaconic aciduria type 3
Species: Rattus norvegicus
Database: Alliance of Genome Resources disease annotations
Description: A 3-methylglutaconic aciduria that has material basis in mutation in homozygous mutation in the OPA3 gene on chromosome 19q13.32.
Identifier: DOID:0110004
Synonyms: 3-methylglutaconic aciduria, type III; autosomal recessive optic atrophy plus syndrome; autosomal recessive optic atrophy type 3; Costeff optic atrophy syndrome; Costeff syndrome; infantile optic atrophy with chorea and spastic paraplegia
Parent terms: is a autosomal recessive disease; is a 3-methylglutaconic aciduria; is a choreatic disease; is a hereditary spastic paraplegia; is a optic atrophy
Evidence codes: IEA electronic annotation

Associated genes (1):
- Opa3 (outer mitochondrial membrane lipid metabolism regulator OPA3): implicated via orthology, IEA based on OPA3 (Hsa), Opa3 (Mmu), opa3 (Dre)
